# GOMF_CALCIUM_DEPENDENT_PROTEIN_SERINE_THREONINE_KINASE_ACTIVITY

Organism: Homo sapiens
Source: MSigDB 2026.2.Hs, GO molecular function

calcium-dependent protein serine/threonine kinase activity

Members (12):
- PRKCZ (protein kinase C zeta)
- PRKCA (protein kinase C alpha)
- MAPKAPK5 (MAPK activated protein kinase 5)
- MAPKAPK2 (MAPK activated protein kinase 2)
- CAMK4 (calcium/calmodulin dependent protein kinase IV)
- PRKCB (protein kinase C beta)
- MKNK2 (MAPK interacting serine/threonine kinase 2)
- PRKCD (protein kinase C delta)
- MAPKAPK3 (MAPK activated protein kinase 3)
- PRKCG (protein kinase C gamma)
- PRKCE (protein kinase C epsilon)
- MKNK1 (MAPK interacting serine/threonine kinase 1)

Exact source: GO:0009931
